RET V804L mutant (RET V804L)
Therapeutic Target Database, patented-recorded target

Gene: RET
Synonyms: RET51 V804L mutant; Proto-oncogene tyrosine-protein kinase receptor Ret V804L mutant; Proto-oncogene c-Ret V804L mutant; PTC V804L mutant; Cadherin family member 12 V804L mutant; CDHR16 V804L mutant; CDHF12 V804L mutant
Class: Kinase
EC number: EC 2.7.10.1
Function: Phosphorylates PTK2/FAK1. Regulates both cell death/survival balance and positional information. Required for the molecular mechanisms orchestration during intestine organogenesis; involved in the development of enteric nervous system and renal organogenesis during embryonic life, and promotes the formation of Peyer's patch-like structures, a major component of the gut-associated lymphoid tissue. Modulates cell adhesion via its cleavage by caspase in sympathetic neurons and mediates cell migration in an integrin (e. g. ITGB1 and ITGB3)-dependent manner. Involved in the development of the neural crest. Active in the absence of ligand, triggering apoptosis through a mechanism that requires receptor intracellular caspase cleavage. Acts as a dependence receptor; in the presence of the ligand GDNF in somatotrophs (within pituitary), promotes survival and down regulates growth hormone (GH) production, but triggers apoptosis in absence of GDNF. Regulates nociceptor survival and size. Triggers the differentiation of rapidly adapting (RA) mechanoreceptors. Mediator of several diseases such as neuroendocrine cancers; these diseases are characterized by aberrant integrins-regulated cell migration. Mediates, through interaction with GDF15-receptor GFRAL, GDF15-induced cell-signaling in the brainstem which induces inhibition of food-intake. Activates MAPK- and AKT-signaling pathways. Isoform 1 in complex with GFRAL induces higher activation of MAPK-signaling pathway than isoform 2 in complex with GFRAL. Receptor tyrosine-protein kinase involved in numerous cellular mechanisms including cell proliferation, neuronal navigation, cell migration, and cell differentiation upon binding with glial cell derived neurotrophic factor family ligands.

Drugs by highest clinical status
Patented: Benzo(b)carbazol-11-one compound 2 (inhibitor)
